Organism: Mus musculus
Source: Alliance of Genome Resources disease annotations
Evidence codes: IEA electronic annotation; TAS traceable author statement

Associated genes (1):
- Rpl11 (ribosomal protein L11): implicated, TAS (Rpl11<tm1.1Srn>) PMID:26489471 | implicated via orthology, IEA based on RPL11 (Hsa)

Disease: Diamond-Blackfan anemia 7
A Diamond-Blackfan anemia that has material basis in heterozygous mutation in the RPL11 gene on chromosome 1p36.11.
Identifier: DOID:0111878
Synonyms: DBA7; RPL11-related Diamond-Blackfan anemia
Parent terms: is a autosomal dominant disease; is a Diamond-Blackfan anemia
